GO term: membrane raft assembly
Species: Sus scrofa
Database: Gene Ontology annotations
Description: The aggregation, arrangement and bonding together of a set of components to form a membrane raft, a small (10-200 nm), heterogeneous, highly dynamic, sterol- and sphingolipid-enriched membrane domains that compartmentalizes cellular processes.
Identifier: GO:0001765
Synonyms: lipid raft assembly
Parent terms: is a membrane raft organization; is a membrane assembly
Child terms with annotated genes: plasma membrane raft assembly (7)
Aspect: biological process
Evidence codes: IEA electronic annotation

Genes annotated directly (3):
- EMP2 (epithelial membrane protein 2): involved in, IEA
- LRCH4 (leucine rich repeats and calponin homology domain containing 4): involved in, IEA
- RFTN1 (raftlin, lipid raft linker 1): involved in, IEA

Further genes annotated to more specific terms (6):
- IQGAP1 (IQ motif containing GTPase activating protein 1)
- PACSIN2 (protein kinase C and casein kinase substrate in neurons 2)
- CAV3 (caveolin 3)
- CAV1 (caveolin 1)
- FLOT1 (flotillin 1)
- CAV2 (caveolin 2)
